# [acyl-carrier-protein] S-malonyltransferase activity

Organism: Macaca mulatta
Source: Gene Ontology annotations
Aspect: molecular function
Evidence codes: IBA biological aspect of ancestor; IEA electronic annotation

Catalysis of the reaction: malonyl-CoA + [acyl-carrier protein] = CoA + malonyl-[acyl-carrier protein].

Genes annotated directly (2):
- MCAT (malonyl-CoA-acyl carrier protein transacylase): enables, IBA; IEA
- FASN (fatty acid synthase): enables, IEA

Identifier: GO:0004314
Synonyms: [acyl-carrier protein] S-malonyltransferase activity; ACP S-malonyltransferase activity
Parent terms: is a S-malonyltransferase activity
